# resolution of mitotic recombination intermediates

Organism: Drosophila melanogaster
Source: Gene Ontology annotations
Aspect: biological process
Evidence codes: IBA biological aspect of ancestor

The cleavage and rejoining of intermediates, mitotic recombination to produce two intact molecules in which genetic material has been exchanged.

Genes annotated directly (1):
- spn-B (spindle B): involved in, IBA

Identifier: GO:0071140
Parent terms: is a resolution of DNA recombination intermediates; part of mitotic recombination
